pathogen-containing vacuole membrane
Dictyostelium discoideum, Gene Ontology annotations

Host-derived membrane of a pathogen-containing vacuole.

Identifier: GO:0140221
Synonyms: pathogen-containing compartment membrane
Parent terms: is a membrane; part of pathogen-containing vacuole
Aspect: cellular component
Evidence codes: IDA direct assay

Genes annotated directly (2):
- DDB_G0282067 (cation diffusion facilitator family protein): located in, IDA PMID:30404827
- DDB_G0279823 (hypothetical protein): part of, IDA PMID:28835546
